Organism: Macaca mulatta
Source: Gene Ontology annotations
Aspect: biological process
Evidence codes: IBA biological aspect of ancestor; IEA electronic annotation

Genes annotated directly (1):
- TGS1 (trimethylguanosine synthase 1): involved in, IBA; IEA

GO term: 7-methylguanosine cap hypermethylation
Hypermethylation of the 7-(mono)methylguanosine (m(7)G) cap structure at the 2' position of the guanosine residue to convert a mono-methylated cap to a 2,2,7-trimethylguanosine cap structure. This type of cap modification occurs on small nuclear RNAs (snRNAs) and small nucleolar RNAs (snoRNAs) and is dependent on prior guanine-N7 methylation.
Identifier: GO:0036261
Synonyms: 2,2,7-trimethylguanosine cap formation; conversion of m(7)G to m(3)G; m(7)G cap hypermethylation; TMG cap formation
Parent terms: is a RNA methylation; is a RNA capping
